Relations of Homo sapiens ATF2 in curated interaction databases, through Pathway Commons (part 2 of 2)

ATF2 interacts with LUC7L (BIND) [PMID 15546613]; MACROH2A1 (IntAct/BioGRID) [PMID 17036053]; MAGEA12 (BIND) [PMID 15546613]; MAGEC2 (BIND) [PMID 15546613]; MAN1A2 (BIND) [PMID 15546613]; MANF (BIND) [PMID 15546613]; MAP1A (BIND) [PMID 15546613]; MAP3K1 (BIND) [PMID 15546613]; MAP3K7 (BIND) [PMID 15546613]; MAPK1 (BioGRID) [PMID 7737129, 8995385, 11865055, 31964530]; MAPK10 (BioGRID) [PMID 8654373, 11865055]; MAPK11 (BIND/IntAct/BioGRID/HPRD) [PMID 9235954, 12761180, 15304344, 17254968, 17380123]; MAPK13 (IntAct/BioGRID/HPRD) [PMID 9207191, 12244047, 19135240]; MAPK14 (BIND/IntAct/BioGRID/HPRD) [PMID 7535770, 9155018, 9162092, 9235954, 9596579, 9753474 and 23 more]; MAPK3 (BIND/IntAct/BioGRID) [PMID 9155018, 25241761]; MAPK8 (BIND/IntAct/BioGRID/HPRD) [PMID 7535770, 7737130, 8654373, 9162092, 9207092, 9399639 and 12 more]; MAPK9 (BIND/IntAct/BioGRID/HPRD) [PMID 8654373, 9155018, 11865055, 12788955, 16533805, 17875713 and 3 more]; MAPKAPK3 (BIND) [PMID 15546613]; MAPKAPK5 (HPRD) [PMID 9628874]; MARCKS (IntAct/BioGRID) [PMID 22304920]; MARS1 (BIND) [PMID 15546613]; MCF2L (BIND) [PMID 15546613]; MCL1 (BIND) [PMID 15546613]; MDFI (BIND) [PMID 15546613]; MDFIC (BIND) [PMID 15546613].
ATF2 interacts with MDH2 (BIND/IntAct/BioGRID) [PMID 15546613, 22304920]; MDM2 (BIND) [PMID 15546613]; ME1 (BIND) [PMID 15546613]; MECP2 (BIND) [PMID 15546613]; MED13 (BIND) [PMID 15546613]; MEIS1 (BIND) [PMID 15546613]; MELK (BIND) [PMID 15546613]; MEN1 (BIND/BioGRID) [PMID 15546613, 23508102]; MET (BIND) [PMID 15546613]; METAP2 (BIND) [PMID 15546613]; METTL2B (BIND) [PMID 15546613]; MFAP1 (BIND) [PMID 15546613]; MFGE8 (BIND) [PMID 15546613]; MGAT2 (BIND) [PMID 15546613]; MIGA2 (BIND) [PMID 15546613]; MINDY3 (BIND) [PMID 15546613]; MIR17HG (BIND) [PMID 15546613]; MKI67 (BIND) [PMID 15546613]; MKRN2 (BIND) [PMID 15546613]; MLH1 (BIND/BioGRID) [PMID 15546613, 21988832]; MLLT6 (IntAct/BioGRID) [PMID 28514442, 33961781]; MME (BIND) [PMID 15546613]; MMP1 (BIND) [PMID 15546613]; MMP14 (BIND) [PMID 15546613]; MMP2 (BIND) [PMID 15546613].
ATF2 interacts with MORC2 (BIND) [PMID 15546613]; MPG (BIND) [PMID 15546613]; MPV17 (BIND) [PMID 15546613]; MRE11 (BioGRID) [PMID 15916964]; MRPL23 (BIND) [PMID 15546613]; MSH2 (BIND) [PMID 15546613]; MSH6 (BIND) [PMID 15546613]; MSX2 (BIND) [PMID 15546613]; MT2A (BIND) [PMID 15546613]; MT3 (BIND) [PMID 15546613]; MTAP (BIND) [PMID 15546613]; MTCP1 (BIND) [PMID 15546613]; MTMR1 (BIND) [PMID 15546613]; MTO1 (BIND) [PMID 15546613]; MTUS1 (BIND) [PMID 15546613]; MVP (BIND) [PMID 15546613]; MXI1 (BIND) [PMID 15546613]; MYADM (BIND) [PMID 15546613]; MYBL2 (BIND) [PMID 15546613]; MYC (BIND) [PMID 15546613]; MYCBP2 (BIND) [PMID 15546613]; MYDGF (IntAct/BioGRID) [PMID 22304920]; MYL6 (IntAct) [PMID 22304920]; NAA35 (BIND) [PMID 15546613]; NAB2 (BIND) [PMID 15546613].
ATF2 interacts with NACA (IntAct/BioGRID) [PMID 22304920]; NBN (BIND/BioGRID/HPRD) [PMID 15916964]; NBR2 (BIND) [PMID 15546613]; NCAM1 (BIND) [PMID 15546613]; NCOA4 (BIND) [PMID 15546613]; NCOA6 (BioGRID/HPRD) [PMID 14734562]; NCOR2 (BIND) [PMID 15546613]; NDC80 (BIND) [PMID 15546613]; NDUFA3 (BIND) [PMID 15546613]; NDUFB6 (BIND) [PMID 15546613]; NEK1 (BIND) [PMID 15546613]; NEK8 (BIND) [PMID 15546613]; NEO1 (BIND) [PMID 15546613]; NFATC1 (IntAct/BioGRID) [PMID 25609649]; NFIL3 (BIND) [PMID 15546613]; NFKB2 (BIND) [PMID 15546613]; NFS1 (BIND) [PMID 15546613]; NFYA (BioGRID) [PMID 21565167]; NKX2-1 (BioGRID) [PMID 28192407]; NME2P1 (IntAct/BioGRID) [PMID 22304920]; NOC3L (BIND) [PMID 15546613]; NOP56 (BIND) [PMID 15546613]; NPM1 (BIND) [PMID 15546613]; NPRL3 (BIND) [PMID 15546613]; NPY (BIND) [PMID 15546613].
ATF2 interacts with NR2F6 (BIND) [PMID 15546613]; NR5A2 (BIND) [PMID 15546613]; NTS (BIND) [PMID 15546613]; NUP98 (BIND) [PMID 15546613]; NUPR1 (BIND) [PMID 15546613]; OAT (IntAct/BioGRID) [PMID 22304920]; OAZ1 (BIND) [PMID 15546613]; OCA2 (BIND) [PMID 15546613]; OSGEPL1 (BIND) [PMID 15546613]; OSTM1 (BIND) [PMID 15546613]; P4HA2 (BIND) [PMID 15546613]; P4HB (IntAct/BioGRID) [PMID 22304920]; PAPPA (BIND) [PMID 15546613]; PARP1 (BIND) [PMID 15546613]; PBK (BIND) [PMID 15546613]; PC (BIND) [PMID 15546613]; PCBP1 (BIND/IntAct/BioGRID) [PMID 15546613, 22304920]; PCCA (BIND) [PMID 15546613]; PCDHGA7 (BIND) [PMID 15546613]; PCLO (BIND) [PMID 15546613]; PCNA (IntAct/BioGRID) [PMID 22304920]; PDE10A (BIND) [PMID 15546613]; PDGFC (BIND) [PMID 15546613]; PDIA3 (IntAct/BioGRID) [PMID 22304920]; PDIA4 (IntAct/BioGRID) [PMID 22304920].
ATF2 interacts with PDLIM4 (BIND) [PMID 15546613]; PEG10 (BIND) [PMID 15546613]; PELI2 (BIND) [PMID 15546613]; PENK (BIND) [PMID 15546613]; PEX19 (BIND) [PMID 15546613]; PFDN4 (IntAct/BioGRID) [PMID 28514442]; PFDN5 (BIND) [PMID 15546613]; PFKP (BIND) [PMID 15546613]; PFN1 (IntAct/BioGRID) [PMID 22304920]; PGAM1 (IntAct) [PMID 22304920]; PGAP6 (BIND) [PMID 15546613]; PGK1 (IntAct) [PMID 22304920]; PHB1 (IntAct/BioGRID) [PMID 22304920]; PHB2 (IntAct/BioGRID) [PMID 22304920]; PI4KB (BIND) [PMID 15546613]; PIAS2 (IntAct/BioGRID) [PMID 32296183]; PIK3AP1 (BIND) [PMID 15546613]; PIK3R5 (BIND) [PMID 15546613]; PIN1 (BIND) [PMID 15546613]; PINK1 (BIND) [PMID 15546613]; PIP5K1A (BIND) [PMID 15546613]; PIP5K1B (BIND) [PMID 15546613]; PISD (BIND) [PMID 15546613]; PKD1 (BIND) [PMID 15546613]; PKD1L1 (BIND) [PMID 15546613].
ATF2 interacts with PKD2 (BIND) [PMID 15546613]; PKM (IntAct/BioGRID) [PMID 22304920]; PLAA (BIND) [PMID 15546613]; PLCB1 (BIND) [PMID 15546613]; PLEKHB1 (BIND) [PMID 15546613]; PLPP3 (BIND) [PMID 15546613]; PMAIP1 (BIND) [PMID 15546613]; PML (BioGRID/HPRD) [PMID 9671405]; PMS2 (BIND) [PMID 15546613]; PNKP (BIND) [PMID 15546613]; PNP (BIND) [PMID 15546613]; POGZ (BIND) [PMID 15546613]; POLA1 (BIND) [PMID 15546613]; POLR3K (BIND) [PMID 15546613]; POPDC2 (BIND) [PMID 15546613]; POT1 (BIND) [PMID 15546613]; POU2F1 (BioGRID) [PMID 27465491]; POU4F3 (BIND) [PMID 15546613]; PPARA (BIND) [PMID 15546613]; PPIA (BIND/IntAct) [PMID 15546613, 22304920]; PPIB (IntAct) [PMID 22304920]; PPIF (IntAct/BioGRID) [PMID 22304920]; PPP1R13B (BIND) [PMID 15546613]; PPP2R2D (IntAct/BioGRID) [PMID 28514442, 33961781]; PRCP (BIND) [PMID 15546613].
ATF2 interacts with PRDX3 (IntAct) [PMID 22304920]; PRDX4 (BIND) [PMID 15546613]; PRDX5 (IntAct/BioGRID) [PMID 22304920]; PRICKLE4 (BIND) [PMID 15546613]; PRKCE (BioGRID) [PMID 22304920]; PRR20C (BIND) [PMID 15546613]; PRR20E (BIND) [PMID 15546613]; PRSS8 (BIND) [PMID 15546613]; PSCA (BIND) [PMID 15546613]; PSEN2 (BIND) [PMID 15546613]; PSMA4 (BIND) [PMID 15546613]; PSMB4 (BIND) [PMID 15546613]; PSMC4 (BIND) [PMID 15546613]; PSMD2 (IntAct) [PMID 22304920]; PSMD4 (BIND) [PMID 15546613]; PSMD5 (BIND) [PMID 15546613]; PSMG2 (BIND) [PMID 15546613]; PTGS2 (BIND) [PMID 15546613]; PTPA (BIND) [PMID 15546613]; PTPN1 (BIND/IntAct/BioGRID) [PMID 15546613, 22304920]; PTPN13 (BIND) [PMID 15546613]; PTPN4 (BIND) [PMID 15546613]; PTPRD (BIND) [PMID 15546613]; PTPRG (BIND) [PMID 15546613]; PTX3 (BioGRID) [PMID 33961781].
ATF2 interacts with PVT1 (BIND) [PMID 15546613]; PXK (BIND) [PMID 15546613]; PYGM (BIND) [PMID 15546613]; QPCTL (BIND) [PMID 15546613]; RAB11A (IntAct/BioGRID) [PMID 22304920]; RAB14 (IntAct/BioGRID) [PMID 22304920]; RAB2A (IntAct/BioGRID) [PMID 22304920]; RAB2B (IntAct/BioGRID) [PMID 22304920]; RAB34 (BIND) [PMID 15546613]; RAB7A (IntAct/BioGRID) [PMID 22304920]; RAD18 (IntAct/BioGRID) [PMID 28514442, 33961781]; RAD50 (BIND) [PMID 15546613]; RAD54L (BIND) [PMID 15546613]; RAP2C (BIND) [PMID 15546613]; RARB (BIND) [PMID 15546613]; RASAL1 (BIND) [PMID 15546613]; RASGRP2 (BIND) [PMID 15546613]; RB1 (BIND/BioGRID/HPRD) [PMID 1641004, 11566021]; RBL1 (BIND) [PMID 15546613]; RBM39 (BIND) [PMID 15546613]; RBMS3 (BIND) [PMID 15546613]; RBSN (BIND) [PMID 15546613]; RBX1 (BioGRID) [PMID 35802537]; RELA (BIND) [PMID 15546613]; RET (BIND) [PMID 15546613].
ATF2 interacts with RFC1 (BIND) [PMID 15546613]; RFX5 (BIND) [PMID 15546613]; RFXAP (BIND) [PMID 15546613]; RGS4 (BIND) [PMID 15546613]; RHBDF1 (BIND) [PMID 15546613]; RHOBTB3 (BIND) [PMID 15546613]; RHOC (IntAct/BioGRID) [PMID 22304920]; RIC1 (BIND) [PMID 15546613]; RIOK1 (BIND) [PMID 15546613]; RIOK3 (BIND) [PMID 15546613]; RIT2 (BIND) [PMID 15546613]; RNF4 (IntAct/BioGRID) [PMID 32296183]; RNGTT (BIND) [PMID 15546613]; RPL10 (BIND) [PMID 15546613]; RPL23A (BIND) [PMID 15546613]; RPL39 (BIND) [PMID 15546613]; RPN1 (IntAct/BioGRID) [PMID 22304920]; RPRM (BIND) [PMID 15546613]; RPS6KA5 (IntAct/BioGRID/HPRD) [PMID 9873047, 25241761]; RPS9 (BIND) [PMID 15546613]; RRM1 (BIND) [PMID 15546613]; RRM2B (BIND) [PMID 15546613]; RTN4 (IntAct/BioGRID) [PMID 22304920]; RUVBL2 (BioGRID/HPRD) [PMID 11713276, 18397884]; S100A10 (IntAct/BioGRID) [PMID 22304920].
ATF2 interacts with S100A11 (IntAct/BioGRID) [PMID 22304920]; S100A2 (IntAct/BioGRID) [PMID 22304920]; S100A4 (BIND) [PMID 15546613]; S100G (BIND) [PMID 15916964]; SAMD13 (BIND) [PMID 15546613]; SARS2 (BIND) [PMID 15546613]; SCARA5 (BIND) [PMID 15546613]; SCGN (IntAct/BioGRID) [PMID 26186194, 28514442, 33961781]; SCHIP1 (BIND) [PMID 15546613]; SCIN (BIND) [PMID 15546613]; SEC63 (BIND) [PMID 15546613]; SELENBP1 (BIND) [PMID 15546613]; SERF2 (BIND) [PMID 15546613]; SERPINA1 (BIND) [PMID 15546613]; SERPINB5 (BIND) [PMID 15546613]; SERPINB8 (BIND) [PMID 15546613]; SERPINE1 (BIND) [PMID 15546613]; SERPINH1 (IntAct/BioGRID) [PMID 22304920]; SF1 (BIND) [PMID 15546613]; SFI1 (BIND) [PMID 15546613]; SFN (IntAct/BioGRID) [PMID 22304920]; SFXN1 (IntAct/BioGRID) [PMID 22304920]; SGK1 (BIND) [PMID 15546613]; SHC1 (BIND) [PMID 15546613]; SHMT2 (IntAct/BioGRID) [PMID 22304920].
ATF2 interacts with SHQ1 (BIND) [PMID 15546613]; SIGLEC12 (BIND) [PMID 15546613]; SIPA1L1 (BIND) [PMID 15546613]; SLC10A3 (BIND) [PMID 15546613]; SLC1A2 (BIND) [PMID 15546613]; SLC22A4 (BIND) [PMID 15546613]; SLC22A5 (BIND) [PMID 15546613]; SLC25A12 (IntAct/BioGRID) [PMID 22304920]; SLC25A13 (IntAct/BioGRID) [PMID 22304920]; SLC25A19 (BIND) [PMID 15546613]; SLC2A1 (IntAct/BioGRID) [PMID 22304920]; SLC2A5 (BIND) [PMID 15546613]; SLC35F6 (BIND) [PMID 15546613]; SLC3A2 (BIND/IntAct/BioGRID) [PMID 15546613, 22304920]; SLC6A5 (BIND) [PMID 15546613]; SLCO4A1 (BIND) [PMID 15546613]; SMAD3 (BioGRID/HPRD) [PMID 10085140]; SMAD4 (BioGRID/HPRD) [PMID 10085140]; SMARCA2 (IntAct) [PMID 22439931]; SNAP29 (BIND) [PMID 15546613]; SNRPA (BIND) [PMID 15546613]; SNRPD2 (BIND) [PMID 15546613]; SNRPF (BIND) [PMID 15546613]; SNX1 (BIND) [PMID 15546613]; SNX27 (BIND) [PMID 15546613].
ATF2 interacts with SNX3 (BIND) [PMID 15546613]; SOAT2 (BIND) [PMID 15546613]; SP1 (BIND) [PMID 15546613]; SP110 (BIND) [PMID 15546613]; SPAG4 (BIND) [PMID 15546613]; SPATA13 (BIND) [PMID 15546613]; SPEG (BIND) [PMID 15546613]; SPI1 (BIND) [PMID 15546613]; SPOP (BioGRID) [PMID 29996942]; SPOPL (IntAct/BioGRID) [PMID 32296183]; SPRR1A (BIND) [PMID 15546613]; SPTBN4 (BIND) [PMID 15546613]; SQOR (IntAct/BioGRID) [PMID 22304920]; SRA1 (BioGRID) [PMID 20398657]; SRC (BIND) [PMID 15546613]; SREBF1 (BIND) [PMID 15546613]; SS18 (IntAct/BioGRID) [PMID 22439931]; SSR3 (BIND) [PMID 15546613]; SSX2 (BioGRID) [PMID 22439931]; SSX2B (BioGRID) [PMID 22439931]; ST7 (BIND) [PMID 15546613]; STAG2 (BIND) [PMID 15546613]; STAR (BIND) [PMID 15546613]; STEAP2 (BIND) [PMID 15546613]; STIP1 (IntAct/BioGRID) [PMID 22304920].
ATF2 interacts with STK11IP (BIND) [PMID 15546613]; STYXL1 (BIND) [PMID 15546613]; SUMO1 (IntAct/BioGRID) [PMID 25416956, 32296183]; SUSD2 (BIND) [PMID 15546613]; SUZ12 (IntAct) [PMID 22439931]; SYK (BIND) [PMID 15546613]; SYT8 (BIND) [PMID 15546613]; SYTL5 (BIND) [PMID 15546613]; TACSTD2 (IntAct/BioGRID) [PMID 22304920]; TADA3 (BIND) [PMID 15546613]; TAF10 (BIND) [PMID 15750624]; TAF7 (BIND) [PMID 15546613]; TAGLN2 (IntAct/BioGRID) [PMID 22304920]; TAL1 (BIND) [PMID 9155018]; TAOK1 (BIND) [PMID 15546613]; TASOR2 (BIND) [PMID 15546613]; TBC1D1 (BIND) [PMID 15546613]; TBC1D17 (BIND) [PMID 15546613]; TBC1D3 (BIND) [PMID 15546613]; TBL1X (BIND) [PMID 15546613]; TBX3 (BIND) [PMID 15546613]; TBXA2R (BIND) [PMID 15546613]; TBXAS1 (BIND) [PMID 15546613]; TCF12 (BIND) [PMID 15546613]; TCF7 (BIND) [PMID 15546613].
ATF2 interacts with TCF7L2 (BIND) [PMID 15546613]; TCN1 (BIND) [PMID 15546613]; TCP1 (IntAct/BioGRID) [PMID 22304920]; TEDC1 (BIND) [PMID 15546613]; TELO2 (BIND) [PMID 15546613]; TES (BIND) [PMID 15546613]; TFEB (BIND) [PMID 15546613]; TFPT (BIND) [PMID 15546613]; TFRC (IntAct/BioGRID) [PMID 22304920]; TGFB1 (BIND) [PMID 15546613]; TGFBR2 (BIND) [PMID 15546613]; TGM3 (BIND) [PMID 15546613]; THOC2 (BIND) [PMID 15546613]; THRB (IntAct/BioGRID) [PMID 20956942]; TIMM9 (IntAct/BioGRID) [PMID 22304920]; TIMP1 (BIND) [PMID 15546613]; TIMP3 (BIND) [PMID 15546613]; TKTL1 (BIND) [PMID 15546613]; TLE1 (IntAct/BioGRID) [PMID 22439931]; TM2D3 (BIND) [PMID 15546613]; TM4SF4 (BIND) [PMID 15546613]; TM9SF3 (BIND) [PMID 15546613]; TMED10 (IntAct/BioGRID) [PMID 22304920]; TMEFF1 (BIND) [PMID 15546613]; TMEM187 (BIND) [PMID 15546613].
ATF2 interacts with TMEM41B (BIND) [PMID 15546613]; TMX1 (IntAct/BioGRID) [PMID 22304920]; TNC (BIND) [PMID 15546613]; TNF (BIND) [PMID 15546613]; TNFAIP3 (BIND) [PMID 15546613]; TNFRSF10B (BIND) [PMID 15546613]; TNFSF18 (BIND) [PMID 15546613]; TNRC6A (BIND) [PMID 15546613]; TNS1 (BIND) [PMID 15546613]; TOM1 (BIND) [PMID 15546613]; TOPBP1 (BIND) [PMID 15546613]; TOPORS (BIND) [PMID 15546613]; TP53BP1 (BIND) [PMID 15546613]; TP53BP2 (BIND) [PMID 15546613]; TP53I3 (BIND) [PMID 15546613]; TP53INP1 (BIND) [PMID 15546613]; TPI1 (IntAct/BioGRID) [PMID 22304920]; TPM1 (IntAct/BioGRID) [PMID 22304920]; TPM3 (IntAct) [PMID 22304920]; TPM4 (IntAct/BioGRID) [PMID 22304920]; TRAF3 (BIND) [PMID 15546613]; TRAF5 (BIND) [PMID 15546613]; TRERF1 (BIND) [PMID 15546613]; TREX1 (BIND) [PMID 15546613]; TRIM13 (BIND) [PMID 15546613].
ATF2 interacts with TRIM5 (BIND) [PMID 15546613]; TRIM55 (BIND) [PMID 15546613]; TRIM58 (BIND) [PMID 15546613]; TRIM6 (BIND) [PMID 15546613]; TRMT6 (BIND) [PMID 15546613]; TRRAP (BIND) [PMID 15546613]; TSEN34 (BIND) [PMID 15546613]; TSGA10 (BIND) [PMID 15546613]; TSPAN32 (BIND) [PMID 15546613]; TSPO (BIND) [PMID 15546613]; TTF1 (BIND) [PMID 15546613]; TTYH1 (BIND) [PMID 15546613]; TUBB (IntAct/BioGRID) [PMID 22304920]; TUFT1 (BIND) [PMID 15546613]; TXNDC5 (IntAct) [PMID 22304920]; UBE2I (BIND/BioGRID/HPRD) [PMID 9488727, 15546613]; ULBP3 (BIND) [PMID 15546613]; UQCC1 (BIND) [PMID 15546613]; UQCRC1 (IntAct/BioGRID) [PMID 22304920]; UQCRC2 (IntAct/BioGRID) [PMID 22304920]; USP14 (BioGRID) [PMID 31964530]; UTF1 (BioGRID/HPRD) [PMID 9524124]; UVRAG (BIND) [PMID 15546613]; VAPA (IntAct/BioGRID) [PMID 22304920]; VDAC1 (IntAct/BioGRID) [PMID 22304920].
ATF2 interacts with VDAC2 (IntAct/BioGRID) [PMID 22304920]; VDAC3 (IntAct/BioGRID) [PMID 22304920]; VGF (BIND) [PMID 15546613]; VHL (BIND) [PMID 15546613]; VIM (BIND/IntAct/BioGRID) [PMID 15546613, 22304920]; VPS72 (BIND) [PMID 15546613]; VRK1 (IntAct) [PMID 15105425]; WDHD1 (BIND) [PMID 15546613]; WDR19 (BIND) [PMID 15546613]; WEE1 (BIND) [PMID 15546613]; WNK1 (BIND) [PMID 15546613]; WRNIP1 (BIND) [PMID 15546613]; WWP2 (BIND) [PMID 15546613]; XAB2 (BIND) [PMID 15546613]; XBP1 (BIND) [PMID 15546613]; XIAP (BIND) [PMID 15546613]; XPA (BIND) [PMID 15546613]; XPO1 (HPRD) [PMID 16511568]; XPR1 (BIND) [PMID 15546613]; XRCC6 (BIND) [PMID 15546613]; YWHAB (IntAct/BioGRID) [PMID 22304920]; YWHAG (IntAct/BioGRID) [PMID 22304920]; YWHAH (BIND) [PMID 15546613]; YWHAZ (IntAct) [PMID 22304920]; YY1 (BIND/BioGRID) [PMID 7769693, 20211142].
ATF2 interacts with ZDHHC17 (IntAct/BioGRID) [PMID 24705354]; ZFAT (BIND) [PMID 15546613]; ZIC3 (BIND) [PMID 15546613]; ZNF219 (BIND) [PMID 15546613]; ZNF267 (BIND) [PMID 15546613]; ZNF302 (BIND) [PMID 15546613]; ZNF366 (BIND) [PMID 15546613]; ZNF610 (BIND) [PMID 15546613]; ZNF613 (BIND) [PMID 15546613]; ZNF687 (BIND) [PMID 15546613]; ZNF880 (BIND) [PMID 15546613]; ZPR1 (BIND) [PMID 15546613].
ATF2 is in a complex with ATF3 (IntAct) [PMID 14681455, 20102225, 23661758, 28186491, 31799611]; ATF4 (IntAct) [PMID 14681455, 23661758, 28186491, 31799611]; ATF7 (IntAct) [PMID 14681455, 20102225, 23661758, 28186491, 31799611]; BACH1 (IntAct) [PMID 14681455, 20102225, 23661758, 28186491, 31799611]; BATF (IntAct) [PMID 14681455, 23661758, 28186491, 31799611]; BATF3 (IntAct) [PMID 14681455, 20102225, 23661758, 28186491, 31799611]; DDIT3 (IntAct) [PMID 14681455, 20102225, 23661758, 28186491, 31799611]; FOS (IntAct) [PMID 14681455, 20102225, 23661758, 28186491, 31799611]; FOSL1 (IntAct) [PMID 14681455, 23661758, 28186491, 31799611]; FOSL2 (IntAct) [PMID 14681455, 20102225, 23661758, 28186491, 31799611]; HK1 (CORUM) [PMID 22304920]; JDP2 (IntAct) [PMID 11231009, 14681455, 23661758, 28186491, 31799611]; JUN (IntAct) [PMID 14681455, 20102225, 23661758, 28186491, 31799611]; JUNB (IntAct) [PMID 14681455, 20102225, 23661758, 28186491, 31799611]; JUND (IntAct) [PMID 14681455, 20102225, 23661758, 28186491, 31799611]; VDAC1 (CORUM) [PMID 22304920].